Gene set: Hs-683
Species: Homo sapiens
Database: Harmonizome dataset Sanger Dependency Map Cancer Cell Line Proteomics
Description: cell line derived from Glioma Tumour (Cell Model Passports, SIDM00666)
Link: https://cellmodelpassports.sanger.ac.uk/passports/SIDM00666
Set type: cell line
Association: gene-cell line associations by differential expression of genes across cell lines
Measurement: protein expression by mass spectrometry

Higher abundance (97):
- ILK (integrin linked kinase)
- GLG1 (golgi glycoprotein 1)
- SND1 (staphylococcal nuclease and tudor domain containing 1)
- KRAS (KRas proto-oncogene, GTPase)
- ARF4 (ARF GTPase 4)
- UGGT1 (UDP-glucose glycoprotein glucosyltransferase 1)
- PKNOX1 (PBX/knotted 1 homeobox 1)
- POFUT2 (protein O-fucosyltransferase 2)
- TNC (tenascin C)
- TNS3 (tensin 3)
- UBA52 (ubiquitin A-52 residue ribosomal protein fusion product 1)
- EEF1A2 (eukaryotic translation elongation factor 1 alpha 2)
- OTUD4 (OTU deubiquitinase 4)
- MYDGF (myeloid derived growth factor)
- PDIA4 (protein disulfide isomerase family A member 4)
- TGFBI (transforming growth factor beta induced)
- NCEH1 (neutral cholesterol ester hydrolase 1)
- RPL35A (ribosomal protein L35a)
- PARVA (parvin alpha)
- PICALM (phosphatidylinositol binding clathrin assembly protein)
- RPL27 (ribosomal protein L27)
- GOLIM4 (golgi integral membrane protein 4)
- TPST1 (tyrosylprotein sulfotransferase 1)
- SEC23A (SEC23 homolog A, COPII component)
- RGS22 (regulator of G protein signaling 22)
- COL6A1 (collagen type VI alpha 1 chain)
- COPB2 (coat protein complex I subunit beta 2)
- TAS2R13 (taste 2 receptor member 13)
- SEC24D (SEC24 homolog D, COPII component)
- ICAM1 (intercellular adhesion molecule 1)
- RPL13A (ribosomal protein L13a)
- PTPRK (protein tyrosine phosphatase receptor type K)
- TRIOBP (TRIO and F-actin binding protein)
- TMEM214 (transmembrane protein 214)
- TRPT1 (tRNA phosphotransferase 1)
- HLA-G (major histocompatibility complex, class I, G)
- ROMO1 (reactive oxygen species modulator 1)
- RPL37A (ribosomal protein L37a)
- ELMOD2 (ELMO domain containing 2)
- CHMP6 (charged multivesicular body protein 6)
- CRTAP (cartilage associated protein)
- C11orf68 (chromosome 11 open reading frame 68)
- CFAP20 (cilia and flagella associated protein 20)
- SOD2 (superoxide dismutase 2)
- YKT6 (YKT6 vesicular SNARE protein)
- GANAB (glucosidase II alpha subunit)
- YIPF5 (Yip1 domain family member 5)
- GOPC (golgi associated PDZ and coiled-coil motif containing)
- ITGA5 (integrin subunit alpha 5)
- KPNA6 (karyopherin subunit alpha 6)
- CALU (calumenin)
- RAB39A (RAB39A, member RAS oncogene family)
- STT3A (STT3 oligosaccharyltransferase complex catalytic subunit A)
- PDLIM4 (PDZ and LIM domain 4)
- FAM114A1 (family with sequence similarity 114 member A1)
- TUBGCP3 (tubulin gamma complex component 3)
- CKAP4 (cytoskeleton associated protein 4)
- AP2M1 (adaptor related protein complex 2 subunit mu 1)
- LMAN1 (lectin, mannose binding 1)
- SP100 (SP100 nuclear body protein)
- GAN (gigaxonin)
- LUZP1 (leucine zipper protein 1)
- SEC13 (SEC13 homolog, nuclear pore and COPII component)
- ELOVL1 (ELOVL fatty acid elongase 1)
- TMX3 (thioredoxin related transmembrane protein 3)
- FKBP7 (FKBP prolyl isomerase 7)
- COL6A2 (collagen type VI alpha 2 chain)
- FNDC3B (fibronectin type III domain containing 3B)
- P4HA2 (prolyl 4-hydroxylase subunit alpha 2)
- LRRC8E (leucine rich repeat containing 8 VRAC subunit E)
- ANLN (anillin, actin binding protein)
- CLTA (clathrin light chain A)
- GRB7 (growth factor receptor bound protein 7)
- MSTO1 (misato mitochondrial distribution and morphology regulator 1)
- ZNF830 (zinc finger protein 830)
- USO1 (USO1 vesicle transport factor)
- HDLBP (high density lipoprotein binding protein)
- CAND2 (cullin associated and neddylation dissociated 2 (putative))
- CDC42EP2 (CDC42 effector protein 2)
- NEK5 (NIMA related kinase 5)
- KMT2D (lysine methyltransferase 2D)
- LOX (lysyl oxidase)
- TCHH (trichohyalin)
- SSR3 (signal sequence receptor subunit 3)
- LAMB1 (laminin subunit beta 1)
- IGF2R (insulin like growth factor 2 receptor)
- TMEM132A (transmembrane protein 132A)
- TRAPPC5 (trafficking protein particle complex subunit 5)
- SDF4 (stromal cell derived factor 4)
- COL6A3 (collagen type VI alpha 3 chain)
- SEC22B (SEC22 homolog B, vesicle trafficking protein)
- TLK2 (tousled like kinase 2)
- GOSR2 (golgi SNAP receptor complex member 2)
- SLC30A7 (solute carrier family 30 member 7)
- PPP3CC (protein phosphatase 3 catalytic subunit gamma)
- CRTC2 (CREB regulated transcription coactivator 2)
- P3H1 (prolyl 3-hydroxylase 1)

Lower abundance (96):
- ABCA7 (ATP binding cassette subfamily A member 7)
- ACTG1P22 (actin gamma 1 pseudogene 22)
- AHNAK2 (AHNAK nucleoprotein 2)
- AKAP10 (A-kinase anchoring protein 10)
- ARHGEF11 (Rho guanine nucleotide exchange factor 11)
- ARIH1 (ariadne RBR E3 ubiquitin protein ligase 1)
- ASB7 (ankyrin repeat and SOCS box containing 7)
- BAG5 (BAG cochaperone 5)
- BRD2 (bromodomain containing 2)
- C18orf63 (chromosome 18 open reading frame 63)
- C9orf50 (chromosome 9 open reading frame 50)
- CCDC51 (coiled-coil domain containing 51)
- CDK5RAP1 (CDK5RAP1 mitochondrial tRNA methylthiotransferase)
- CENPP (centromere protein P)
- CENPU (centromere protein U)
- CHD3 (chromodomain helicase DNA binding protein 3)
- CHD6 (chromodomain helicase DNA binding protein 6)
- CKS1B (CDC28 protein kinase regulatory subunit 1B)
- COBL (cordon-bleu WH2 repeat protein)
- COQ6 (coenzyme Q6, monooxygenase)
- CSTA (cystatin A)
- DCUN1D1 (defective in cullin neddylation 1 domain containing 1)
- DGCR8 (DGCR8 microprocessor complex subunit)
- DHX40 (DEAH-box helicase 40)
- DNAJC5 (DnaJ heat shock protein family (Hsp40) member C5)
- DNTT (DNA nucleotidylexotransferase)
- DOCK6 (dedicator of cytokinesis 6)
- EIF4ENIF1 (eukaryotic translation initiation factor 4E nuclear import factor 1)
- ENDOG (endonuclease G)
- ENGASE (endo-beta-N-acetylglucosaminidase)
- ERCC6L (ERCC excision repair 6 like DNA helicase)
- FABP5 (fatty acid binding protein 5)
- FAM162A (family with sequence similarity 162 member A)
- GSKIP (GSK3B interacting protein)
- GTF2E1 (general transcription factor IIE subunit 1)
- HAUS6 (HAUS augmin like complex subunit 6)
- HERC2 (HECT and RLD domain containing E3 ubiquitin protein ligase 2)
- HIPK2 (homeodomain interacting protein kinase 2)
- HMGN3 (high mobility group nucleosomal binding domain 3)
- HNRNPF (heterogeneous nuclear ribonucleoprotein F)
- HOPX (HOP homeobox)
- HSPA14 (heat shock protein family A (Hsp70) member 14)
- IDI1 (isopentenyl-diphosphate delta isomerase 1)
- IFIT3 (interferon induced protein with tetratricopeptide repeats 3)
- KIF3A (kinesin family member 3A)
- KRT75 (keratin 75)
- L3HYPDH (trans-L-3-hydroxyproline dehydratase)
- LIG1 (DNA ligase 1)
- LOC100421265
- LYN (LYN proto-oncogene, Src family tyrosine kinase)
- MED29 (mediator complex subunit 29)
- MICU2 (mitochondrial calcium uptake 2)
- MTERF4 (mitochondrial transcription termination factor 4)
- MTG2 (mitochondrial ribosome associated GTPase 2)
- NAF1 (nuclear assembly factor 1 ribonucleoprotein)
- NAP1L5 (nucleosome assembly protein 1 like 5)
- NLRX1 (NLR family member X1)
- NUP210 (nucleoporin 210)
- OR4A7P (olfactory receptor family 4 subfamily A member 7 pseudogene)
- OXNAD1 (oxidoreductase NAD binding domain containing 1)
- PACSIN3 (protein kinase C and casein kinase substrate in neurons 3)
- PAPOLA (poly(A) polymerase alpha)
- PKIG (cAMP-dependent protein kinase inhibitor gamma)
- PKMYT1 (protein kinase, membrane associated tyrosine/threonine 1)
- POSTN (periostin)
- PPP1R13L (protein phosphatase 1 regulatory subunit 13 like)
- PRPS2 (phosphoribosyl pyrophosphate synthetase 2)
- PTGR3 (prostaglandin reductase 3)
- PUM3 (pumilio RNA binding family member 3)
- RAB43 (RAB43, member RAS oncogene family)
- RHOB (ras homolog family member B)
- RICTOR (RPTOR independent companion of MTOR complex 2)
- RNF220 (ring finger protein 220)
- RPAIN (RPA interacting protein)
- RPS6KB1 (ribosomal protein S6 kinase B1)
- RREB1 (ras responsive element binding protein 1)
- RXRA (retinoid X receptor alpha)
- SARS2 (seryl-tRNA synthetase 2, mitochondrial)
- SDR39U1 (short chain dehydrogenase/reductase family 39U member 1)
- SLCO4A1 (solute carrier organic anion transporter family member 4A1)
- SNRNP27 (small nuclear ribonucleoprotein U4/U6.U5 subunit 27)
- SUPV3L1 (Suv3 like RNA helicase)
- TDRKH (tudor and KH domain containing)
- TFIP11 (tuftelin interacting protein 11)
- THOC6 (THO complex subunit 6)
- TMSB4Y (thymosin beta 4 Y-linked)
- TRRAP (transformation/transcription domain associated protein)
- TTI2 (TELO2 interacting protein 2)
- TWNK (twinkle mtDNA helicase)
- UBTD1 (ubiquitin domain containing 1)
- UPF2 (UPF2 regulator of nonsense mediated mRNA decay)
- UXT (ubiquitously expressed prefoldin like chaperone)
- VAMP8 (vesicle associated membrane protein 8)
- VCPIP1 (valosin containing protein interacting protein 1)
- WIPF2 (WAS/WASL interacting protein family member 2)
- ZNF532 (zinc finger protein 532)
